Set: histone H4-K16 acetylation
Species: Homo sapiens
Database: Harmonizome dataset GO Biological Process Annotations 2023
Description: The modification of histone H4 by the addition of an acetyl group to a lysine residue at position 16 of the histone. (Gene Ontology, GO_0043984)
Link: http://amigo.geneontology.org/amigo/term/GO_0043984
Set type: biological process
Association: gene-biological process associations from curated gene annotations
Measurement: association by literature curation

Genes (13):
- HCFC1 (host cell factor C1)
- KANSL1 (KAT8 regulatory NSL complex subunit 1)
- KANSL2 (KAT8 regulatory NSL complex subunit 2)
- KANSL3 (KAT8 regulatory NSL complex subunit 3)
- KAT8 (lysine acetyltransferase 8)
- MCRS1 (microspherule protein 1)
- MSL1 (MSL complex subunit 1)
- MSL2 (MSL complex subunit 2)
- MSL3 (MSL complex subunit 3)
- MSL3B (MSL complex subunit 3B)
- OGT (O-linked N-acetylglucosamine (GlcNAc) transferase)
- PHF20 (PHD finger protein 20)
- WDR5 (WD repeat domain 5)
